Organism: Caenorhabditis elegans
Source: WormEnrichr library Coexpression Predicted GO Molecular Function 2018
Set type: genes predicted for the term from their co-expression with genes already linked to it

Genes (166):
K02F3.2, prdh-1, asp-2, atad-3, elo-6, aat-6, mca-2, hex-2, unc-54, Y32F6A.4, ech-5, pcp-1, eif-3.C, bli-3, fut-8, ptc-3, pept-1, slc-36.2, got-1.2, ugt-12, hyl-2, daf-9, Y7A5A.1, unc-22, T16G12.1,
bcat-1, abce-1, set-27, abhd-3.2, famk-1, gba-1, sec-23, nep-2, hmit-1.3, alh-3, pgp-3, spl-1, ipgm-1, ugt-48, ctsa-2, C14H10.3, eelo-2, nkb-3, haao-1, aat-4, srf-3, haf-4, ugt-16, gldc-1, myrf-1,
F56F10.1, acox-1.2, T10H10.2, B0303.11, acox-1.4, abt-4, cpna-1, nuo-5, eif-3.H, spg-7, kcc-1, glt-1, tba-4, tufm-1, ivd-1, coq-8, pcp-4, eppl-1, oatr-1, fce-1, itr-1, alh-6, AC3.5, mppa-1, cpr-5,
gon-1, trak-1, ketn-1, pph-5, mct-3, exc-15, csq-1, best-14, vha-11, aco-2, nhx-2, hpd-1, elo-5, mct-4, dhcr-24, C18B2.5, nhl-1, Y47G6A.19, unc-82, dapk-1, cpz-2, cept-1, gst-36, pgp-12, pcp-2,
asb-2, mrp-1, inx-16, ears-1, rhr-1, tdo-2, lev-11, vha-6, vha-12, ugt-17, K02G10.5, mup-2, dpyd-1, nhx-3, gcst-1, ctsa-3.1, ltah-1.2, C04E12.4, nhx-8, ctsa-1.1, saeg-1, tsn-1, gcp-2.1, wars-1, C31H5.6,
gta-1, nduf-9, R07E3.1, mca-3, nas-37, fard-1, pcp-3, mrp-3, pmt-2, elo-2, asp-3, kcc-2, vha-5, F22E12.1, him-4, rack-1, kat-1, hpo-29, Y50D4B.4, haf-9, amt-4, dhs-3, sdha-1, vha-16, ZC434.9,
aqp-7, K12H4.7, fshr-1, Y16B4A.2, unc-15, apy-1, ads-1, gly-5, gck-3, eat-6, ugt-22, tnt-2, zipt-13, kdin-1, elo-3, ntfc-1

Set: metalloaminopeptidase activity (GO:0070006)
